Set: PMC6555970-40246 2019 210 MOESM2 ESM.xlsx-DRG LF mammals-Gene LTF
Species: Homo sapiens
Database: Enrichr library Rummagene transcription factors
Study: PMC6555970
Set type: gene sets mined from supplementary tables of open-access papers
Resource: https://rummagene.com/

Genes (153):
LIG1, ERCC1, RPA3, APTX, NEIL3, XRCC1, TREX2, GTF2H2C_2, ATR, XRCC5, ERCC6, TP53, ERCC5, RPA2, XPC, FAAP20, RAD23B, ALKBH2, FEN1, PMS1, EME2, POLD1, POLL, MSH5, RAD51,
XRCC3, MLH1, TOPBP1, RRM2, DMC1, GTF2H2, RRM1, MAD2L2, NTHL1, UNG, MNAT1, SMC6, GEN1, RAD50, BRCA2, XRCC2, RAD51B, LIG3, RAD21, RAD1, POLI, MMS19, REV3L, DDB1, FBXL2,
MGMT, POLQ, SLX1B, RBBP8, MSH6, RAD54L, MUTYH, MSH4, FANCB, RAD54B, ALKBH3, CDK7, FAN1, RAD9A, GTF2H5, RRM2B, GTF2H2C, PARG, APEX1, CCNH, PMS2, MUS81, NHEJ1, RAD51D, FANCC,
POLH, RPA1, NEIL2, APEX2, LIG4, BRCA1, MLH3, CHEK1, POLM, MSH2, XRCC4, TREX1, HUS1, RAD52, RAD51C, GTF2H4, ATRIP, FANCL, RAD23A, DCLRE1C, POLG, MDC1, GTF2H3, XRCC6, SLX1A,
PALB2, PER1, REV1, EME1, UVSSA, XPA, POLK, DDB2, MSH3, CETN2, FANCD2, EXO1, FANCF, GTF2H1, RAD17, MBD4, OGG1, ERCC2, PRKDC, PCNA, FAAP24, PARP1, SEM1, MPG, POLB,
POLA1, SPO11, FANCG, ERCC8, XAB2, MRE11, CLK2, SLX4, POLE, PNKP, FANCI, SMUG1, TP53BP1, ERCC3, FANCE, CHEK2, FANCM, FANCA, ERCC4, RIF1, TDG, PARP3, ENDOV, PARP2, POLN,
NEIL1, NBN, BRIP1
